PMC5573726-41598 2017 10189 MOESM2 ESM.xlsx-miR-34c Vs Target Scan-Down Reg Genes Total 94
Homo sapiens, Enrichr library Rummagene signatures

Study: PMC5573726
Set type: gene sets mined from supplementary tables of open-access papers
Resource: https://rummagene.com/

Labelled down (93):
- SLC44A2 (solute carrier family 44 member 2 (CTL2 blood group))
- CSF1R (colony stimulating factor 1 receptor)
- COPS7B (COP9 signalosome subunit 7B)
- ZNF282 (zinc finger protein 282)
- CUEDC1 (CUE domain containing 1)
- UBP1 (upstream binding protein 1)
- TPD52 (tumor protein D52)
- ZDHHC16 (zDHHC palmitoyltransferase 16)
- CDH4 (cadherin 4)
- FUT8 (fucosyltransferase 8)
- FOXN2 (forkhead box N2)
- PPP1R11 (protein phosphatase 1 regulatory inhibitor subunit 11)
- RRAS (RAS related)
- GORASP2 (golgi reassembly stacking protein 2)
- FAM167A (family with sequence similarity 167 member A)
- VCL (vinculin)
- PHF19 (PHD finger protein 19)
- MET (MET proto-oncogene, receptor tyrosine kinase)
- STX1A (syntaxin 1A)
- FOXJ2 (forkhead box J2)
- TMEM109 (transmembrane protein 109)
- HSBP1 (heat shock factor binding protein 1)
- SGPP1 (sphingosine-1-phosphate phosphatase 1)
- TGIF2 (TGFB induced factor homeobox 2)
- LRRC40 (leucine rich repeat containing 40)
- YY1 (YY1 transcription factor)
- CASP2 (caspase 2)
- CHD1 (chromodomain helicase DNA binding protein 1)
- SEMA4F (ssemaphorin 4F)
- ABRAXAS2 (abraxas 2, BRISC complex subunit)
- ARSJ (arylsulfatase family member J)
- MAP2K1 (mitogen-activated protein kinase kinase 1)
- MCFD2 (multiple coagulation factor deficiency 2, ER cargo receptor complex subunit)
- TMEM184B (transmembrane protein 184B)
- GNAI2 (G protein subunit alpha i2)
- ADIPOR2 (adiponectin receptor 2)
- VPS4A (vacuolar protein sorting 4 homolog A)
- PEA15 (proliferation and apoptosis adaptor protein 15)
- KLF4 (KLF transcription factor 4)
- MTA2 (metastasis associated 1 family member 2)
- APH1A (aph-1A gamma-secretase subunit)
- ACSL4 (acyl-CoA synthetase long chain family member 4)
- RIC8B (RIC8 guanine nucleotide exchange factor B)
- TM7SF3 (transmembrane 7 superfamily member 3)
- RGS17 (regulator of G protein signaling 17)
- SIDT2 (SID1 transmembrane family member 2)
- CCND1 (cyclin D1)
- JADE2 (jade family PHD finger 2)
- LYPLAL1 (lysophospholipase like 1)
- CDC25A (cell division cycle 25A)
- EVI5L (ecotropic viral integration site 5 like)
- DCAF7 (DDB1 and CUL4 associated factor 7)
- SURF4 (surfeit 4)
- CTDSPL (CTD small phosphatase like)
- PDCD4 (programmed cell death 4)
- PKP4 (plakophilin 4)
- TBC1D13 (TBC1 domain family member 13)
- ADK (adenosine kinase)
- TMEM97 (transmembrane protein 97)
- NOTCH1 (notch receptor 1)
- FLOT2 (flotillin 2)
- VAMP2 (vesicle associated membrane protein 2)
- PER2 (period circadian regulator 2)
- ARHGAP1 (Rho GTPase activating protein 1)
- FOSL1 (FOS like 1, AP-1 transcription factor subunit)
- PEG10 (paternally expressed 10)
- GLCE (glucuronic acid epimerase)
- DAAM1 (dishevelled associated activator of morphogenesis 1)
- DNAJC24 (DnaJ heat shock protein family (Hsp40) member C24)
- LMAN2L (lectin, mannose binding 2 like)
- CDK6 (cyclin dependent kinase 6)
- HDAC1 (histone deacetylase 1)
- LDHA (lactate dehydrogenase A)
- TTC19 (tetratricopeptide repeat domain 19)
- ATG9A (autophagy related 9A)
- TAF5 (TATA-box binding protein associated factor 5)
- E2F3 (E2F transcription factor 3)
- E2F5 (E2F transcription factor 5)
- SEH1L (SEH1 like nucleoporin)
- LEF1 (lymphoid enhancer binding factor 1)
- MTMR9 (myotubularin related protein 9)
- PKIA (cAMP-dependent protein kinase inhibitor alpha)
- ZNF281 (zinc finger protein 281)
- SATB2 (SATB homeobox 2)
- ARPP19 (cAMP regulated phosphoprotein 19)
- SRPRA (SRP receptor subunit alpha)
- GOLPH3L (golgi phosphoprotein 3 like)
- CCNE2 (cyclin E2)
- VPS37A (VPS37A subunit of ESCRT-I)
- ERGIC1 (endoplasmic reticulum-golgi intermediate compartment 1)
- RNF34 (ring finger protein 34)
- ADO (2-aminoethanethiol dioxygenase)
- SEMA4B (semaphorin 4B)
